Curated Gene Ontology annotations of one organism
Evidence codes: EXP inferred from experiment; ISS sequence or structural similarity

pyranose dehydrogenase (acceptor) activity (molecular function, GO:0033718)
- pdh2 (Pyranose dehydrogenase 2): enables, ISS
- pdh3 (Pyranose dehydrogenase 3): enables, ISS
- pdh1 (Pyranose dehydrogenase 1): enables, EXP PMID:18083263

extracellular region (cellular component, GO:0005576)
- pdh2: located in, ISS
- pdh3: located in, ISS
- pdh1: located in, EXP PMID:18083263

Organism: Macropsalliota meleagris
